Gene set: NCIH524 LUNG
Species: Homo sapiens
Database: Enrichr library Cancer Cell Line Encyclopedia
Set type: genes highly expressed in a cancer cell line relative to other lines
Resource: https://portals.broadinstitute.org/ccle/home

Genes (361):
LINC02693, SLITRK4, ZDHHC15, LOC145663, ZIC1, KCNC1, DPP10, FIMP1, SUSD2, NOVA1, ABCC8, HAPLN4, C14orf93, DOCK3, TUBGCP5, TNNT2, SH3GL3, MAPDA, CDKAL1, CLVS1, OPRL1, URB1-DT, PRDM14, JPH4, JAM2,
CAMK2B, BTBD17, ALDH1A2, RAB26, TCEAL2, ARSF, NEFM, PLPPR5, LOC283481, REC8, ELAVL4, HCAR1, TUBA4B, GABBR2, LOC100272217, NTNG2, DUSP9, DBH-AS1, PPM1N, ZCCHC18, ATOH7, ELOB, SNCB, MAGEE2, RBFOX3,
ECRG4, SLC35F1, NEUROD2, SCG3, PVT1, ZNF660, PIN4, ARHGAP19-SLIT1, SLC1A7, LOC100128640, NEUROD4, TMEM130, ASPDH, CAMKV, KCNJ4, SLC6A15, CALN1, RASD1, RTN1, MMD2, GALNT16, SPEN-AS1, TAL2, ACKR1, OLIG2,
NAT9, CCL26, AMER2, LINC00588, ST18, SPZ1, LOC100289361, SOX5, HOXD3, PAK5, DCAF12L2, CACNA1F, GPM6A, PPFIA2, ANKRD55, RUNDC3B, LOC100507194, TAFA5, PHF21B, KIF19, PLPPR4, RAB3C, FAM222A, PHYHD1, GDAP1L1,
CCM2L, ZNF423, RUNX1T1, SNTG2, ITGA7, MGC2889, ELAVL3, CYYR1, RCOR2, LOC157627, GABRB3, CACNA2D2, RIMS4, LOC284804, TTC9B, QRFPR, LPL, PPP1R17, ZDHHC22, ACLY, NPW, KIRREL2, ZNF556, PPM1E, NKX2-1,
MSI1, BSN, TSR2, GRM8, CHRNA1, SLC22A17, OTUD7A, POU3F3, GABRA5, LOC100630918, NHLH1, STMN2, SYP, FAM218A, IPO13, PRDM13, PAK3, LOC340544, DOC2A, LOC401588, SYT4, NAIF1, WIF1, POU3F1, VAT1L,
FAM209B, KCNK7, HBQ1, UBE2O, LHFPL4, DAND5, NUDT10, ATP2B3, FBLL1, LOC728024, CCDC177, SYN1, RUNDC3A, ANAPC11, NCAN, GPC3, PRL, ELAVL2, SEPTIN3, MTMR7, CHST8, RAB39A, ST8SIA3, OTX2, LOC100130855,
PODXL2, SFTA3, DCAF12L1, IGSF11, RHBDL3, NRL, TIMM50, LOC255167, ZNF780B, DCC, HOXD13, ANKS3, CACNA1B, NHLH2, NGB, PQBP1, NEUROD6, STXBP5L, BRS3, CITED1, HPCA, SVOP, HES6, TLCD3B, ANKRD13B,
TMEM145, GAP43, CRB1, ST8SIA1, CHGA, ANK1, RPS6KL1, MYT1L, GADD45GIP1, LINC02078, HBM, AP3B2, SLC5A10, LOC100131354, CABP7, INSM1, PCDH8, DCX, CACNA2D1, PDE2A, POM121L9P, ATP1A3, DLL3, SYNDIG1, AANAT,
CLEC4G, C14orf39, UNC5A, FNDC5, PDE4C, KCNJ3, PABPC5, SRL, LOC100505738, RRP9, KCND2, GABRA1, GRIN2A, KANK4, GNG8, UNC13A, FBXL21P, FLJ90757, PRPH2, ARC, SIAH3, OTX2-AS1, SH3GL2, ZNF483, HEY2,
TRIM9, CTNND2, ACSL6, LOC100128361, SUGP1, SCN3B, MTNAP1, LMO1, LRRC3B, UNC80, UGT3A1, SHF, PLPPR1, RUVBL1, MGC16703, SLC5A11, PDHA1, SYNGR4, RIPPLY2, CCDC181, RP1-177G6.2, GGT5, SLC25A41, MAP6D1, SEZ6,
TEF, KATNB1, CCKBR, LOC100652791, IGSF21, TMOD2, ST8SIA5, CFAP52, BRSK2, LHFPL3, OLIG1, TTYH2, TMEM132E, NEUROD1, LYPD4, SRRM4, GABRB2, C3orf80, EYA2, MYOZ3, OTP, LOC554206, ASIC1, LOC100129387, LOC400604,
LOC100507111, MEOX2, GPS1, TMEM272, FOXN1, CHODL, PRRG3, FAM120C, SNTB1, LNP1, KHDRBS2, THSD7B, EML5, ADAMTS8, LOC100129917, FAM184B, CRABP1, GUSBP5, SSTR2, SLN, CHGB, PPP1R14A, DLK1, SLC17A7, IRX1,
KIAA1755, RPL3L, ZIC3, LOC147727, ZNF311, MKS1, TNNC2, ARMCX4, GCK, MEGF11, MTCL3, GRM2, LOC728485, PCBP4, KALRN, ESX1, LOC100289092, CLCN4, OLFM1, SIX3, ACTL6B, SGTA, RYR2, TCP10L, MIR7-3HG,
FAM162B, TCEAL7, MYOD1, CLCN5, SIX6, LOC100507043, DUSP26, NEXMIF, RPRML, PENK, EPHA6
